# abnormal nucleus positioning in prospore

Organism: Schizosaccharomyces pombe
Source: PomBase single-locus phenotype annotations

A cellular process phenotype in which nucleus localization is abnormal in a prospore.

Genes whose perturbation gives this phenotype (1):
- pik3 (phosphatidylinositol 3-kinase Pik3): pik3delta (deletion, microscopy) PMID:12557273

Identifier: FYPO:0000942
Synonyms: abnormal nuclear localization in prospore; abnormal nucleus localisation in prospore; abnormal nucleus localization in ascospore-type prospore; abnormal nucleus localization in forespore; abnormal nucleus localization in prospore
Parent terms: is a abnormal nucleus positioning
